myo-inositol transmembrane transporter activity
Macaca mulatta, Gene Ontology annotations

Enables the transfer of myo-inositol from one side of a membrane to the other. Myo-inositol is 1,2,3,4,5/4,6-cyclohexanehexol, a growth factor for animals and microorganisms.

Identifier: GO:0005365
Synonyms: vitamin Bh transporter activity
Parent terms: is a polyol transmembrane transporter activity
Child terms with annotated genes: myo-inositol:proton symporter activity (1)
Aspect: molecular function
Evidence codes: IBA biological aspect of ancestor; IEA electronic annotation

Genes annotated directly (1):
- SLC5A11 (solute carrier family 5 member 11): enables, IBA; IEA

Further genes annotated to more specific terms (1):
- SLC2A13 (solute carrier family 2 member 13)
